Organism: Xenopus tropicalis
Source: Gene Ontology annotations
Aspect: biological process
Evidence codes: IBA biological aspect of ancestor

Genes annotated directly (1):
- rfk: involved in, IBA

GO term: riboflavin metabolic process
The chemical reactions and pathways involving riboflavin (vitamin B2), the precursor for the coenzymes flavin mononucleotide (FMN) and flavin adenine dinucleotide (FAD).
Identifier: GO:0006771
Synonyms: riboflavin metabolism; vitamin B2 metabolic process; vitamin B2 metabolism; vitamin G metabolic process; vitamin G metabolism
Parent terms: is a flavin-containing compound metabolic process
Child terms with annotated genes: riboflavin biosynthetic process (1)
